microRNA set: negative regulation of proteolysis
Species: Homo sapiens
Database: miEAA, miRPathDB GO Biological process mature

microRNAs (10):
- hsa-miR-125a-5p
- hsa-miR-138-5p
- hsa-miR-145-5p
- hsa-miR-148a-3p
- hsa-miR-16-5p
- hsa-miR-34a-5p
- hsa-miR-451a
- hsa-miR-5003-5p
- hsa-miR-518c-3p
- hsa-miR-625-3p
